Organism: Mus musculus
Source: Enrichr library Mouse Gene Atlas
Set type: genes expressed above or below average in a tissue or tissue sample
Resource: http://biogps.org/downloads/

Genes (90):
- Madd (MAP-kinase activating death domain)
- Itgal (integrin alpha L)
- Atad2b (ATPase family, AAA domain containing 2B)
- Timd4 (T cell immunoglobulin and mucin domain containing 4)
- Lime1 (Lck interacting transmembrane adaptor 1)
- Pik3cd (phosphatidylinositol-4,5-bisphosphate 3-kinase catalytic subunit delta)
- Art2b (ADP-ribosyltransferase 2b)
- Ighg1 (immunoglobulin heavy constant gamma 1 (G1m marker))
- A130040M12Rik (RIKEN cDNA A130040M12 gene)
- Smyd5 (SET and MYND domain containing 5)
- H2-Aa (histocompatibility 2, class II antigen A, alpha)
- Siglech (sialic acid binding Ig-like lectin H)
- Abi3 (ABI family member 3)
- Ackr5 (atypical chemokine receptor 5)
- Pign (phosphatidylinositol glycan anchor biosynthesis, class N)
- D9Ertd292e (DNA segment, Chr 9, ERATO Doi 292, expressed)
- 4930595D18Rik (RIKEN cDNA 4930595D18 gene)
- Cd3d (CD3 antigen, delta polypeptide)
- Cxcl13 (C-X-C motif chemokine ligand 13)
- Abcg3 (ATP binding cassette subfamily G member 3)
- Rassf2 (Ras association (RalGDS/AF-6) domain family member 2)
- Marco (macrophage receptor with collagenous structure)
- Supt20 (SPT20 SAGA complex component)
- Cd4 (CD4 antigen)
- Rasal3 (RAS protein activator like 3)
- Ighm (immunoglobulin heavy constant mu)
- Tnfsf11 (tumor necrosis factor (ligand) superfamily, member 11)
- Trgv4 (T cell receptor gamma, variable 4)
- Fscn1 (fascin actin-bundling protein 1)
- Trp53 (transformation related protein 53)
- Arhgap15 (Rho GTPase activating protein 15)
- Cd247 (CD247 antigen)
- Cd74 (CD74 antigen (invariant polypeptide of major histocompatibility complex, class II antigen-associated))
- Il2rb (interleukin 2 receptor, beta chain)
- 1700028N14Rik (RIKEN cDNA 1700028N14 gene)
- Sting1 (stimulator of interferon response cGAMP interactor 1)
- Slc4a8 (solute carrier family 4 (anion exchanger), member 8)
- B830008J18RIK
- Lepr (leptin receptor)
- Lfng (LFNG O-fucosylpeptide 3-beta-N-acetylglucosaminyltransferase)
- Als2cl (ALS2 C-terminal like)
- Dnajc19 (DnaJ heat shock protein family (Hsp40) member C19)
- Map3k14 (mitogen-activated protein kinase kinase kinase 14)
- BB045044 (expressed sequence BB045044)
- Tg (thyroglobulin)
- AI324046
- Nudt17 (nudix hydrolase 17)
- Pced1b (PC-esterase domain containing 1B)
- Peli1 (pellino 1)
- Jak3 (Janus kinase 3)
- Meox1 (mesenchyme homeobox 1)
- Lyve1 (lymphatic vessel endothelial hyaluronan receptor 1)
- Epsti1 (epithelial stromal interaction 1)
- Cmah (cytidine monophospho-N-acetylneuraminic acid hydroxylase)
- Pla2g2d (phospholipase A2, group IID)
- 2210402A03Rik (RIKEN cDNA 2210402A03 gene)
- Itk (IL2 inducible T cell kinase)
- Ccl19 (C-C motif chemokine ligand 19)
- Ccl8 (C-C motif chemokine ligand 8)
- Trmt1l (tRNA methyltransferase 1 like)
- Tbc1d10c (TBC1 domain family, member 10c)
- Gpr132 (G protein-coupled receptor 132)
- LOC100503944
- Icos (inducible T cell co-stimulator)
- Jak1 (Janus kinase 1)
- Zfp638 (zinc finger protein 638)
- Dock8 (dedicator of cytokinesis 8)
- Gimap3 (GTPase, IMAP family member 3)
- P2ry13 (purinergic receptor P2Y, G-protein coupled 13)
- H2-Ab1 (histocompatibility 2, class II antigen A, beta 1)
- Tbc1d4 (TBC1 domain family, member 4)
- Rpf2 (ribosome production factor 2 homolog)
- Flt4 (FMS-like tyrosine kinase 4)
- Rabgap1l (RAB GTPase activating protein 1-like)
- Igkv14-111 (immunoglobulin kappa variable 14-111)
- Dgkz (diacylglycerol kinase zeta)
- Il7 (interleukin 7)
- Pth (parathyroid hormone)
- Il22ra2 (interleukin 22 receptor, alpha 2)
- Gbp2b (guanylate binding protein 2b)
- Kdm5d (lysine demethylase 5D)
- F8 (coagulation factor VIII)
- Ube2d2a (ubiquitin-conjugating enzyme E2D 2A)
- Tcf7 (transcription factor 7, T cell specific)
- Ccl22 (C-C motif chemokine ligand 22)
- Arhgef1 (Rho guanine nucleotide exchange factor 1)
- Madcam1 (mucosal vascular addressin cell adhesion molecule 1)
- Ighg (Immunoglobulin heavy chain (gamma polypeptide))
- Colq (collagen like tail subunit of asymmetric acetylcholinesterase)
- Cd209b (CD209b antigen)

Gene list: lymph nodes
